microRNA set: cobalt ion binding (GO:0050897)
Species: Homo sapiens
Database: miEAA, GO Annotations indirect mature

microRNAs (43):
hsa-miR-5088-3p, hsa-miR-452-3p, hsa-miR-371b-3p, hsa-miR-4774-5p, hsa-miR-2681-3p, hsa-miR-526b-5p, hsa-miR-8485, hsa-miR-329-3p, hsa-miR-1228-3p, hsa-miR-6890-3p, hsa-miR-4490, hsa-miR-371b-5p, hsa-miR-505-3p, hsa-miR-3622b-3p, hsa-miR-615-3p, hsa-miR-6516-3p, hsa-miR-4330, hsa-miR-4299, hsa-miR-548q, hsa-miR-6720-5p, hsa-miR-4290, hsa-miR-373-5p, hsa-miR-323b-3p, hsa-miR-96-3p, hsa-miR-7978,
hsa-miR-136-3p, hsa-miR-6512-3p, hsa-miR-6865-3p, hsa-miR-1909-5p, hsa-miR-4287, hsa-miR-6849-3p, hsa-miR-652-5p, hsa-miR-4685-3p, hsa-miR-362-3p, hsa-miR-766-3p, hsa-miR-3622a-3p, hsa-miR-616-5p, hsa-miR-5100, hsa-miR-4456, hsa-miR-3667-3p, hsa-miR-5189-3p, hsa-miR-670-3p, hsa-miR-1288-5p
